# UUA codon-amino acid adaptor activity

Organism: Candida dubliniensis CD36
Source: Gene Ontology annotations
Aspect: molecular function
Evidence codes: ISM sequence model

A triplet codon-amino acid adaptor activity that recognizes a UUA codon.

Genes annotated directly (5):
- tL(UAA)2: enables, ISM PMID:9023104
- tL(UAA)4: enables, ISM PMID:9023104
- tL(UAA)5: enables, ISM PMID:9023104
- tL(UAA)1: enables, ISM PMID:9023104
- tL(UAA)3: enables, ISM PMID:9023104

Identifier: GO:0033403
Synonyms: TTA codon-amino acid adaptor activity
Parent terms: is a triplet codon-amino acid adaptor activity
